# adrenocorticotropic hormone deficiency

Organism: Mus musculus
Source: Alliance of Genome Resources disease annotations
Evidence codes: IEA electronic annotation; TAS traceable author statement

A hypopituitarrium that is characterized by a decreased or absent production of adrenocorticotropic hormone by the pituitary gland.

Associated genes (1):
- Tbx19 (T-box 19): implicated, TAS (Tbx19<tm1Jdr>) PMID:12651888 | implicated via orthology, IEA based on TBX19 (Hsa)

Identifier: DOID:0080150
Synonyms: ACTH deficiency; IAD; isolated ACTH deficiency; TBX19-RELATED CONDITION
Parent terms: is a genetic disease; is a Adrenal Insufficiency; is a hypopituitarism; is a hypoglycemia
